H2AC11 (Homo sapiens): relations recorded in curated interaction databases

H2AC11 interacts with AATF (BioGRID) [PMID 33961781]; ABT1 (BioGRID) [PMID 33961781]; ADARB1 (BioGRID) [PMID 33961781]; AGPAT1 (BioGRID) [PMID 33961781]; AGRN (BioGRID) [PMID 29872149]; ANKHD1 (BioGRID) [PMID 33961781]; ANKRD55 (BioGRID) [PMID 33961781]; ANLN (BioGRID) [PMID 31586073]; ANP32E (BioGRID) [PMID 33961781]; APLF (IntAct/BioGRID) [PMID 26186194, 28514442, 33961781]; APOBEC3D (BioGRID) [PMID 33961781]; APOBEC3F (BioGRID) [PMID 33961781]; APPBP2 (IntAct/BioGRID) [PMID 25416956]; ARID5B (BioGRID) [PMID 33961781]; ARRB1 (IntAct/BioGRID) [PMID 17620599]; ASCC2 (BioGRID) [PMID 33961781]; AURKB (BioGRID) [PMID 31586073]; B3GNT2 (BioGRID) [PMID 33961781]; BAZ1B (BioGRID) [PMID 33961781]; BLM (BioGRID) [PMID 33961781]; BMI1 (IntAct/DIP) [PMID 21179169]; BMS1 (BioGRID) [PMID 33961781]; BRD7 (HPRD) [PMID 12489984]; BRPF1 (IntAct) [PMID 25281266]; BUD13 (BioGRID) [PMID 33961781].
H2AC11 interacts with C16orf87 (BioGRID) [PMID 33961781]; C1orf174 (BioGRID) [PMID 33961781]; CAND1 (BioGRID) [PMID 21145461]; CBX1 (BioGRID) [PMID 24981860]; CCAT1 (BioGRID) [PMID 34431227]; CCDC137 (BioGRID) [PMID 33961781]; CCDC86 (BioGRID) [PMID 33961781]; CCNF (BioGRID) [PMID 33729478]; CDKN2AIP (BioGRID) [PMID 33961781]; CDYL (BioGRID) [PMID 33961781]; CETN2 (BioGRID) [PMID 33961781]; CFDP1 (BioGRID) [PMID 33961781]; CHD1L (BioGRID) [PMID 33961781]; CHD4 (BioGRID) [PMID 32744500]; CHERP (BioGRID) [PMID 33961781]; CHMP4B (BioGRID) [PMID 31586073]; CIT (BioGRID) [PMID 31586073]; CLEC3A (BioGRID) [PMID 33961781]; CMSS1 (BioGRID) [PMID 33961781]; CNBP (BioGRID) [PMID 33961781]; COASY (IntAct/BioGRID) [PMID 26186194, 28514442]; COPS5 (BioGRID) [PMID 21145461]; COQ6 (BioGRID) [PMID 33961781]; CRAMP1 (BioGRID) [PMID 33961781]; CRP (HPRD) [PMID 1989977].
H2AC11 interacts with CRY1 (IntAct) [PMID 23133559]; CTCF (BioGRID) [PMID 33961781]; CUL1 (BioGRID) [PMID 21145461]; CUL4A (BioGRID) [PMID 21145461]; CUL4B (BioGRID) [PMID 21145461]; CUL5 (BioGRID) [PMID 21145461]; DAP3 (BioGRID) [PMID 33961781]; DAW1 (BioGRID) [PMID 24981860]; DDX10 (BioGRID) [PMID 33961781]; DDX21 (BioGRID) [PMID 33961781]; DDX24 (BioGRID) [PMID 33961781]; DDX27 (BioGRID) [PMID 33961781]; DDX31 (BioGRID) [PMID 33961781]; DDX3X (IntAct) [PMID 22810585]; DDX50 (BioGRID) [PMID 33961781]; DDX54 (BioGRID) [PMID 33961781]; DDX55 (BioGRID) [PMID 33961781]; DDX56 (BioGRID) [PMID 33961781]; DGKZ (BioGRID) [PMID 33961781]; DHX30 (BioGRID) [PMID 33961781]; DHX36 (BioGRID) [PMID 33961781]; DHX57 (BioGRID) [PMID 33961781]; DIS3L2 (BioGRID) [PMID 33961781]; DKC1 (BioGRID) [PMID 33961781]; DNAJC2 (IntAct/DIP) [PMID 21179169].
H2AC11 interacts with E2F1 (BIND) [PMID 12808131]; E4F1 (IntAct/BioGRID) [PMID 28514442]; ECT2 (BioGRID) [PMID 31586073]; EED (IntAct/DIP) [PMID 21179169]; EHMT1 (BioGRID) [PMID 33961781]; EHMT2 (BioGRID) [PMID 33961781]; EIF2AK2 (BioGRID) [PMID 33961781]; ELAVL2 (BioGRID) [PMID 33961781]; ELK4 (IntAct/BioGRID) [PMID 31980649]; EPB41L4B (BioGRID) [PMID 33961781]; EPB41L5 (BioGRID) [PMID 33961781]; ESR2 (BioGRID) [PMID 29509190]; EZH2 (IntAct/DIP) [PMID 21179169]; FAM111A (BioGRID) [PMID 33961781]; FAM120A (BioGRID) [PMID 33961781]; FARS2 (BioGRID) [PMID 33961781]; FGFBP1 (BioGRID) [PMID 33961781]; FTSJ3 (BioGRID) [PMID 33961781]; FYTTD1 (BioGRID) [PMID 33961781]; GADD45A (HPRD) [PMID 10022855]; GADD45GIP1 (BioGRID) [PMID 33961781]; GAR1 (BioGRID) [PMID 33961781]; GNL2 (BioGRID) [PMID 33961781]; GON4L (BioGRID) [PMID 33961781]; GOT1 (BioGRID) [PMID 33961781].
H2AC11 interacts with GPATCH4 (BioGRID) [PMID 33961781]; GPRC5B (BioGRID) [PMID 33961781]; GRWD1 (BioGRID) [PMID 29991511]; GTPBP4 (BioGRID) [PMID 33961781]; H1-1 (BioGRID) [PMID 33961781]; H1-6 (BioGRID) [PMID 33961781]; H1-7 (BioGRID) [PMID 33961781]; H1-8 (BioGRID) [PMID 33961781]; H2AB2 (BioGRID) [PMID 33961781]; H2AB3 (BioGRID) [PMID 33961781]; H2AC21 (BioGRID) [PMID 33961781]; H2AC4 (BioGRID) [PMID 33961781]; H2AC8 (BioGRID) [PMID 33961781]; H2AX (BioGRID) [PMID 33961781]; H2AZ1 (BioGRID) [PMID 33961781]; H2BC1 (IntAct/BioGRID) [PMID 26186194, 28514442, 33961781]; H2BC10 (IntAct/BioGRID) [PMID 24463511, 27462807, 33961781]; H2BC11 (BioGRID) [PMID 33961781]; H2BC12 (BioGRID) [PMID 33961781]; H2BC17 (BioGRID) [PMID 33961781]; H2BC26 (BioGRID) [PMID 33961781]; H2BC4 (IntAct/BioGRID) [PMID 24463511, 27462807, 33961781]; H2BC5 (BioGRID) [PMID 33961781]; H2BC6 (IntAct/BioGRID) [PMID 24463511, 27462807, 33961781]; H2BC7 (IntAct/BioGRID) [PMID 24463511, 27462807, 33961781].
H2AC11 interacts with H2BC8 (IntAct/BioGRID) [PMID 24463511, 27462807, 33961781]; H2BW1 (BioGRID) [PMID 33961781]; H3-3A (BioGRID) [PMID 33961781]; H3-3B (BioGRID) [PMID 33961781]; H3-7 (BioGRID) [PMID 33961781]; H3C1 (IntAct/BioGRID) [PMID 23319141, 24463511, 24981860, 28514442, 33961781]; H3C10 (IntAct/BioGRID) [PMID 23319141, 24463511, 24981860, 28514442, 33961781]; H3C11 (IntAct/BioGRID) [PMID 23319141, 24463511, 24981860, 28514442, 33961781]; H3C12 (IntAct/BioGRID) [PMID 23319141, 24463511, 24981860, 28514442, 33961781]; H3C2 (IntAct/BioGRID) [PMID 23319141, 24463511, 24981860, 28514442, 33961781]; H3C3 (IntAct/BioGRID) [PMID 23319141, 24463511, 24981860, 28514442, 33961781]; H3C4 (IntAct/BioGRID) [PMID 23319141, 24463511, 24981860, 28514442, 33961781]; H3C6 (IntAct/BioGRID) [PMID 23319141, 24463511, 24981860, 28514442, 33961781]; H3C7 (IntAct/BioGRID) [PMID 23319141, 24463511, 24981860, 28514442, 33961781]; H3C8 (IntAct/BioGRID) [PMID 23319141, 24463511, 24981860, 28514442, 33961781]; H4C1 (IntAct/BioGRID) [PMID 24463511, 33961781]; H4C11 (IntAct/BioGRID) [PMID 24463511, 33961781]; H4C12 (IntAct/BioGRID) [PMID 24463511, 33961781]; H4C13 (IntAct/BioGRID) [PMID 24463511, 33961781]; H4C14 (IntAct/BioGRID) [PMID 24463511, 33961781]; H4C15 (IntAct/BioGRID) [PMID 24463511, 33961781]; H4C16 (IntAct/BioGRID) [PMID 24463511, 33961781]; H4C2 (IntAct/BioGRID) [PMID 24463511, 33961781]; H4C3 (IntAct/BioGRID) [PMID 24463511, 33961781]; H4C4 (IntAct/BioGRID) [PMID 24463511, 33961781].
H2AC11 interacts with H4C5 (IntAct/BioGRID) [PMID 24463511, 33961781]; H4C6 (IntAct/BioGRID) [PMID 24463511, 33961781]; H4C8 (IntAct/BioGRID) [PMID 24463511, 33961781]; H4C9 (IntAct/BioGRID) [PMID 24463511, 33961781]; HDAC1 (IntAct/DIP/BioGRID) [PMID 21179169, 24463511, 33961781]; HDAC6 (BioGRID) [PMID 35676659]; HELZ2 (BioGRID) [PMID 33961781]; HEXIM1 (BioGRID) [PMID 29845934]; HLTF (BioGRID) [PMID 33961781]; HMG20A (BioGRID) [PMID 33961781]; HMGA1 (BioGRID) [PMID 33961781]; HMGN2 (IntAct/BioGRID) [PMID 24981860, 28514442]; HMGN4 (BioGRID) [PMID 33961781]; HNRNPC (BioGRID) [PMID 24981860]; HNRNPD (BioGRID) [PMID 26318153]; HSD3B2 (IntAct/BioGRID) [PMID 28514442, 33961781]; HSPA1A (BioGRID) [PMID 32687490]; HSPA1B (BioGRID) [PMID 32687490]; HSPA5 (IntAct) [PMID 24463511]; HSPA7 (BioGRID) [PMID 32687490]; HSPA8 (IntAct) [PMID 24463511]; IL33 (IntAct) [PMID 18688256]; IL7R (BioGRID) [PMID 33961781]; ILF3 (BioGRID) [PMID 22751105]; IMP4 (BioGRID) [PMID 33961781].
H2AC11 interacts with IPO9 (BioGRID) [PMID 33961781]; ISCA2 (BioGRID) [PMID 33961781]; ITGA4 (BioGRID) [PMID 22623428]; KDELR2 (BioGRID) [PMID 33961781]; KIF14 (BioGRID) [PMID 31586073]; KIF20A (BioGRID) [PMID 31586073]; KIF23 (BioGRID) [PMID 31586073]; KMT5A (IntAct/BioGRID) [PMID 24981860]; KNOP1 (BioGRID) [PMID 33961781]; KPNA4 (IntAct) [PMID 22810585]; KRI1 (BioGRID) [PMID 33961781]; KRR1 (BioGRID) [PMID 33961781]; L2HGDH (BioGRID) [PMID 33961781]; LARP1 (BioGRID) [PMID 33961781]; LARP7 (BioGRID) [PMID 29845934, 33961781]; LENG1 (BioGRID) [PMID 33961781]; LIG3 (BioGRID) [PMID 33961781]; LIN28A (IntAct/BioGRID) [PMID 24981860, 34816099]; LTV1 (BioGRID) [PMID 33961781]; LZTS3 (BioGRID) [PMID 33961781]; MACROH2A1 (BioGRID) [PMID 33961781]; MAGEB10 (IntAct/BioGRID) [PMID 28514442, 33961781]; MAGEB2 (BioGRID) [PMID 33961781]; MAK16 (BioGRID) [PMID 33961781]; MAX (BIND) [PMID 12808131].
H2AC11 interacts with MCM2 (BioGRID) [PMID 25963833, 33961781]; MCM5 (BioGRID) [PMID 25963833]; MEPCE (BioGRID) [PMID 29845934]; MGMT (BioGRID) [PMID 16226712]; MIER1 (BioGRID) [PMID 33961781]; MIER3 (BioGRID) [PMID 33961781]; MKRN4P (BioGRID) [PMID 33961781]; MME (IntAct/BioGRID) [PMID 17342744]; MMS22L (BioGRID) [PMID 33961781]; MOV10 (BioGRID) [PMID 33961781]; MRPL13 (BioGRID) [PMID 33961781]; MRPL15 (BioGRID) [PMID 33961781]; MRPL17 (BioGRID) [PMID 33961781]; MRPL27 (BioGRID) [PMID 33961781]; MRPL28 (BioGRID) [PMID 33961781]; MRPL3 (BioGRID) [PMID 33961781]; MRPL40 (BioGRID) [PMID 33961781]; MRPL47 (BioGRID) [PMID 33961781]; MRPL48 (BioGRID) [PMID 33961781]; MRPL9 (BioGRID) [PMID 33961781]; MRPS10 (BioGRID) [PMID 33961781]; MRPS11 (BioGRID) [PMID 33961781]; MRPS15 (BioGRID) [PMID 33961781]; MRPS18B (BioGRID) [PMID 33961781]; MRPS18C (BioGRID) [PMID 33961781].
H2AC11 interacts with MRPS24 (BioGRID) [PMID 33961781]; MRPS25 (BioGRID) [PMID 33961781]; MRPS26 (BioGRID) [PMID 33961781]; MRPS27 (BioGRID) [PMID 33961781]; MRPS31 (BioGRID) [PMID 33961781]; MRPS33 (BioGRID) [PMID 33961781]; MRPS35 (BioGRID) [PMID 33961781]; MRPS5 (BioGRID) [PMID 33961781]; MRPS7 (BioGRID) [PMID 33961781]; MRPS9 (BioGRID) [PMID 33961781]; MTRR (BioGRID) [PMID 22863883]; MYBBP1A (BioGRID) [PMID 33961781]; MYC (BIND/BioGRID) [PMID 12808131, 36424410]; NAP1L1 (IntAct/BioGRID) [PMID 24463511, 26186194, 33961781]; NAP1L4 (IntAct/BioGRID) [PMID 24463511, 33961781]; NAT10 (BioGRID) [PMID 33961781]; NCL (BioGRID) [PMID 33961781]; NEDD8 (BioGRID) [PMID 21145461]; NEIL1 (BioGRID) [PMID 33961781]; NEK4 (IntAct/BioGRID) [PMID 25798074]; NGDN (BioGRID) [PMID 33961781]; NIFK (BioGRID) [PMID 33961781]; NIP7 (BioGRID) [PMID 33961781]; NKRF (BioGRID) [PMID 33961781]; NOC2L (BioGRID) [PMID 33961781].
H2AC11 interacts with NOC3L (BioGRID) [PMID 33961781]; NOC4L (BioGRID) [PMID 33961781]; NOL10 (BioGRID) [PMID 33961781]; NOP14 (BioGRID) [PMID 33961781]; NOP16 (BioGRID) [PMID 33961781]; NOTCH2NLA (IntAct/BioGRID) [PMID 25416956]; NPM3 (BioGRID) [PMID 33961781]; NSA2 (BioGRID) [PMID 33961781]; NSD2 (BioGRID) [PMID 31248990]; OASL (BioGRID) [PMID 33961781]; PABPC1 (BioGRID) [PMID 24981860]; PAGE4 (BioGRID) [PMID 32698014]; PAK1IP1 (BioGRID) [PMID 33961781]; PARN (BioGRID) [PMID 33961781]; PARP1 (IntAct/BioGRID) [PMID 24463511, 33961781]; PARP2 (BioGRID) [PMID 33961781]; PCGF1 (BioGRID) [PMID 26687479]; PELP1 (BioGRID) [PMID 33961781]; PHF14 (BioGRID) [PMID 33961781]; PHF6 (BioGRID) [PMID 33961781]; PINK1 (BioGRID) [PMID 31300519]; PIP5K1A (BioGRID) [PMID 33961781]; POLB (IntAct/BioGRID) [PMID 26186194, 28514442, 33961781]; POLR1G (BioGRID) [PMID 34079125]; POP1 (BioGRID) [PMID 33961781].
H2AC11 interacts with POU4F3 (BioGRID) [PMID 33961781]; PPAN (BioGRID) [PMID 33961781]; PPM1B (BioGRID) [PMID 33961781]; PPM1G (BioGRID) [PMID 33961781]; PPP1R15A (IntAct) [PMID 29109149]; PPP2R2B (BioGRID) [PMID 33961781]; PRC1 (BioGRID) [PMID 31586073]; PRDM15 (BioGRID) [PMID 33961781]; PRKCB (IntAct/BioGRID) [PMID 31980649]; PRKDC (IntAct) [PMID 24463511]; PRKN (BioGRID) [PMID 35256949]; PRKRA (BioGRID) [PMID 33961781]; PRP4K (BioGRID) [PMID 33961781]; PTCD1 (BioGRID) [PMID 33961781]; PTCD3 (BioGRID) [PMID 33961781]; PURA (BioGRID) [PMID 33961781]; RAB11B (IntAct/BioGRID) [PMID 26186194, 28514442]; RALY (BioGRID) [PMID 24981860]; RBM19 (BioGRID) [PMID 33961781]; RBM28 (BioGRID) [PMID 33961781]; RBM34 (IntAct/BioGRID) [PMID 28514442, 33961781]; RCHY1 (BioGRID) [PMID 34091597]; RIGI (BioGRID) [PMID 32513696]; RNF151 (BioGRID) [PMID 33961781]; RNF168 (BioGRID) [PMID 27462807].
H2AC11 interacts with RNF2 (IntAct/DIP) [PMID 21179169]; RPF1 (BioGRID) [PMID 33961781]; RPL13 (BioGRID) [PMID 33961781]; RPL13A (BioGRID) [PMID 33961781]; RPL17 (BioGRID) [PMID 33961781]; RPL23A (BioGRID) [PMID 33961781]; RPL26L1 (BioGRID) [PMID 24981860, 33961781]; RPL3 (BioGRID) [PMID 33961781]; RPL30 (BioGRID) [PMID 33961781]; RPL31 (BioGRID) [PMID 33961781]; RPL35 (BioGRID) [PMID 24981860, 33961781]; RPL35A (BioGRID) [PMID 24981860]; RPL36 (BioGRID) [PMID 24981860]; RPL36AL (BioGRID) [PMID 33961781]; RPL37A (BioGRID) [PMID 33961781]; RPL7A (BioGRID) [PMID 24981860, 33961781]; RPLP0 (BioGRID) [PMID 33961781]; RPLP2 (BioGRID) [PMID 24981860, 33961781]; RPS10 (BioGRID) [PMID 33961781]; RPS14 (BioGRID) [PMID 33961781]; RPS15 (BioGRID) [PMID 33961781]; RPS16 (BioGRID) [PMID 33961781]; RPS17 (BioGRID) [PMID 33961781]; RPS19 (BioGRID) [PMID 33961781]; RPS2 (BioGRID) [PMID 26186194, 33961781].
H2AC11 interacts with RPS20 (BioGRID) [PMID 33961781]; RPS28 (BioGRID) [PMID 33961781]; RPS3 (BioGRID) [PMID 33961781]; RPS3A (BioGRID) [PMID 33961781]; RPS4Y2 (BioGRID) [PMID 33961781]; RPS5 (BioGRID) [PMID 33961781]; RPSA (BioGRID) [PMID 33961781]; RRP12 (BioGRID) [PMID 33961781]; RSBN1 (BioGRID) [PMID 33961781]; RSL24D1 (BioGRID) [PMID 33961781]; RUVBL1 (IntAct) [PMID 24463511]; RUVBL2 (IntAct) [PMID 24463511]; RYBP (IntAct) [PMID 17070805]; S100A7 (BioGRID) [PMID 24981860]; S100A8 (BioGRID) [PMID 24981860]; S100A9 (BioGRID) [PMID 24981860]; SAP30 (HPRD) [PMID 9651585]; SART3 (IntAct/BioGRID) [PMID 28514442, 33961781]; SCAF1 (BioGRID) [PMID 33961781]; SDAD1 (BioGRID) [PMID 33961781]; SDC2 (IntAct/BioGRID) [PMID 28514442, 33961781]; SELENOH (BioGRID) [PMID 33961781]; SENP3 (BioGRID) [PMID 33961781]; SETD1A (BioGRID) [PMID 33961781]; SIK1 (BioGRID) [PMID 33961781].
H2AC11 interacts with SIRT6 (BioGRID) [PMID 26186194, 33961781]; SMARCA1 (BioGRID) [PMID 33961781]; SNRNP70 (IntAct/BioGRID) [PMID 28514442, 33961781]; SPATS2L (BioGRID) [PMID 33961781]; SPDL1 (BioGRID) [PMID 30258100]; SPIN2B (BioGRID) [PMID 26186194]; SRBD1 (BioGRID) [PMID 33961781]; SREK1 (BioGRID) [PMID 33961781]; SRFBP1 (BioGRID) [PMID 33961781]; SRP68 (BioGRID) [PMID 33961781]; SRP72 (BioGRID) [PMID 33961781]; SRSF1 (BioGRID) [PMID 33961781]; SRSF12 (BioGRID) [PMID 33961781]; SRSF4 (BioGRID) [PMID 33961781]; SRSF5 (BioGRID) [PMID 33961781]; SRSF6 (BioGRID) [PMID 33961781]; SS18L2 (BioGRID) [PMID 33961781]; SSBP2 (BioGRID) [PMID 33961781]; SSH1 (BioGRID) [PMID 33961781]; SSRP1 (IntAct/BioGRID) [PMID 24463511, 33961781]; STAU1 (BioGRID) [PMID 33961781]; STAU2 (BioGRID) [PMID 33961781]; SUPT16H (IntAct/BioGRID/HPRD) [PMID 18206970, 24463511, 33961781]; SURF6 (BioGRID) [PMID 33961781]; SYT16 (BioGRID) [PMID 33961781].
H2AC11 interacts with TAC3 (BioGRID) [PMID 33961781]; TAF1 (BIND) [PMID 12808131]; TBK1 (BioGRID) [PMID 37506885]; TECTB (BioGRID) [PMID 33961781]; TERF2IP (IntAct/BioGRID) [PMID 21044950]; TERT (IntAct) [PMID 33883742]; TEX10 (BioGRID) [PMID 33961781]; TFG (IntAct/BioGRID) [PMID 26186194, 28514442]; THAP12 (BioGRID) [PMID 33961781]; THAP3 (BioGRID) [PMID 33961781]; THAP7 (BioGRID) [PMID 26186194]; TOE1 (BioGRID) [PMID 33961781]; TONSL (BioGRID) [PMID 33961781]; TOP1 (IntAct) [PMID 24463511]; TP53BP1 (IntAct) [PMID 27462807]; TPX2 (BioGRID) [PMID 33961781]; TRA2A (IntAct/BioGRID) [PMID 26186194, 28514442, 33961781]; TRIM25 (BioGRID) [PMID 29117863]; TRIM29 (BioGRID) [PMID 26381412]; TRIM41 (BioGRID) [PMID 33961781]; TRIM67 (BioGRID) [PMID 36215168]; TSSK4 (BioGRID) [PMID 33961781]; TUBA8 (BioGRID) [PMID 33961781]; U2AF2 (IntAct/BioGRID) [PMID 28514442, 33961781]; U2SURP (BioGRID) [PMID 33961781].
H2AC11 interacts with UBB (IntAct) [PMID 27462807]; UBE2O (BioGRID) [PMID 33961781]; UFL1 (BioGRID) [PMID 32807901]; UTP18 (BioGRID) [PMID 33961781]; VIRMA (BioGRID) [PMID 29507755]; WIZ (BioGRID) [PMID 33961781]; WRAP53 (IntAct) [PMID 33883742]; XPC (IntAct/BioGRID) [PMID 28514442, 33961781]; XRCC1 (BioGRID) [PMID 33961781]; XRCC5 (IntAct) [PMID 24463511]; XRCC6 (IntAct) [PMID 24463511]; XRN1 (BioGRID) [PMID 33961781]; YBX1 (BioGRID) [PMID 33961781]; YBX2 (BioGRID) [PMID 33961781]; YBX3 (BioGRID) [PMID 33961781]; YTHDC2 (BioGRID) [PMID 33961781]; YWHAQ (BioGRID) [PMID 20618440]; YWHAZ (IntAct) [PMID 15161933, 20618440]; ZBTB11 (BioGRID) [PMID 33961781]; ZC3H3 (BioGRID) [PMID 33961781]; ZC3H8 (BioGRID) [PMID 33961781]; ZC3HAV1 (BioGRID) [PMID 33961781]; ZCCHC3 (BioGRID) [PMID 33961781]; ZCRB1 (BioGRID) [PMID 33961781]; ZNF2 (BioGRID) [PMID 33961781].
H2AC11 interacts with ZNF335 (IntAct) [PMID 19131338]; ZNF346 (BioGRID) [PMID 33961781]; ZNF768 (BioGRID) [PMID 33961781]; ZSCAN20 (IntAct/BioGRID) [PMID 26186194, 28514442, 33961781]; ZSCAN25 (BioGRID) [PMID 33961781].